Organism: Homo sapiens
Source: Harmonizome dataset GAD Gene-Disease Associations
Set type: disease
Association: gene-disease associations curated from genetic association studies
Measurement: genetic association by data aggregation from genome-wide association and other genetic association studies

Genes (82):
- ACE (angiotensin I converting enzyme)
- AGT (angiotensinogen)
- AGTR1 (angiotensin II receptor type 1)
- ALDH2 (aldehyde dehydrogenase 2 family member)
- CALCR (calcitonin receptor)
- CCR5 (C-C motif chemokine receptor 5)
- CD14 (CD14 molecule)
- COL17A1 (collagen type XVII alpha 1 chain)
- COL1A1 (collagen type I alpha 1 chain)
- COL4A1 (collagen type IV alpha 1 chain)
- CTSC (cathepsin C)
- CTSD (cathepsin D)
- CXCL8 (C-X-C motif chemokine ligand 8)
- CXCR2 (C-X-C motif chemokine receptor 2)
- CYP1A1 (cytochrome P450 family 1 subfamily A member 1)
- CYP2C19 (cytochrome P450 family 2 subfamily C member 19)
- CYP2E1 (cytochrome P450 family 2 subfamily E member 1)
- DPP4 (dipeptidyl peptidase 4)
- EDN1 (endothelin 1)
- EGF (epidermal growth factor)
- ESR1 (estrogen receptor 1)
- FCER1A (Fc epsilon receptor Ia)
- FCGR1A (Fc gamma receptor Ia)
- FCGR2A (Fc gamma receptor IIa)
- FCGR2B (Fc gamma receptor IIb)
- FCGR3A (Fc gamma receptor IIIa)
- FCGR3B (Fc gamma receptor IIIb)
- FGB (fibrinogen beta chain)
- FGL2 (fibrinogen like 2)
- FPR1 (formyl peptide receptor 1)
- GLT6D1 (glycosyltransferase 6 domain containing 1)
- GNRH1 (gonadotropin releasing hormone 1)
- GSTM1 (glutathione S-transferase mu 1)
- GSTT1 (glutathione S-transferase theta 1)
- HLA-A (major histocompatibility complex, class I, A)
- HLA-B (major histocompatibility complex, class I, B)
- HLA-C (major histocompatibility complex, class I, C)
- HLA-DQB1 (major histocompatibility complex, class II, DQ beta 1)
- HLA-DRB1 (major histocompatibility complex, class II, DR beta 1)
- HLA-DRB4 (major histocompatibility complex, class II, DR beta 4)
- HLA-DRB5 (major histocompatibility complex, class II, DR beta 5)
- HSPG2 (heparan sulfate proteoglycan 2)
- HTN3 (histatin 3)
- IFNG (interferon gamma)
- IFNGR1 (interferon gamma receptor 1)
- IL10 (interleukin 10)
- IL16 (interleukin 16)
- IL1A (interleukin 1 alpha)
- IL1B (interleukin 1 beta)
- IL1R1 (interleukin 1 receptor type 1)
- IL1R2 (interleukin 1 receptor type 2)
- IL1RN (interleukin 1 receptor antagonist)
- IL2 (interleukin 2)
- IL4 (interleukin 4)
- IL6 (interleukin 6)
- IL6ST (interleukin 6 cytokine family signal transducer)
- KRT23 (keratin 23)
- LTA (lymphotoxin alpha)
- MBL2 (mannose binding lectin 2)
- MMP1 (matrix metallopeptidase 1)
- MMP12 (matrix metallopeptidase 12)
- MMP2 (matrix metallopeptidase 2)
- MMP9 (matrix metallopeptidase 9)
- MS4A2 (membrane spanning 4-domains A2)
- MTHFR (methylenetetrahydrofolate reductase)
- NAT2 (N-acetyltransferase 2)
- NOD2 (nucleotide binding oligomerization domain containing 2)
- PIK3R1 (phosphoinositide-3-kinase regulatory subunit 1)
- PTGDS (prostaglandin D2 synthase)
- PTGS2 (prostaglandin-endoperoxide synthase 2)
- SERPINA1 (serpin family A member 1)
- SERPINE1 (serpin family E member 1)
- SFTPD (surfactant protein D)
- TGFB1 (transforming growth factor beta 1)
- TIMP2 (TIMP metallopeptidase inhibitor 2)
- TLR2 (toll like receptor 2)
- TLR4 (toll like receptor 4)
- TLR9 (toll like receptor 9)
- TNF (tumor necrosis factor)
- TNFRSF11B (TNF receptor superfamily member 11b)
- TNFRSF1B (TNF receptor superfamily member 1B)
- VDR (vitamin D receptor)

Set: periodontitis
Inflammation and loss of connective tissues supporting or surrounding the teeth. This may involve any part of the PERIODONTIUM. Periodontitis is currently classified by disease progression (CHRONIC PERIODONTITIS; AGGRESSIVE PERIODONTITIS) instead of age of onset. (From 1999 International Workshop for a Classification of Periodontal Diseases and Conditions, American Academy of Periodontology) (Experimental Factor Ontology, EFO_0000649)
